Disease: pheochromocytoma/paraganglioma syndrome 7
Species: Xenopus laevis
Database: Alliance of Genome Resources disease annotations
Description: A paraganglioma characterized by the development of neuroendocrine neoplasms, known as paragangliomas that has material_basis_in heterozygous mutation in the DLST gene on chromosome 14q24.
Identifier: DOID:0061222
Synonyms: DLST-RELATED CONDITION; Paragangliomas 7; PGL7; PPGL7
Parent terms: is a Hereditary Paraganglioma-Pheochromocytoma Syndromes
Evidence codes: IEA electronic annotation

Associated genes (2):
- dlst.S (dihydrolipoamide S-succinyltransferase (E2 component of 2-oxo-glutarate complex) S homeolog): implicated via orthology, IEA based on DLST (Hsa)
- dlst.L (dihydrolipoamide S-succinyltransferase (E2 component of 2-oxo-glutarate complex) L homeolog): implicated via orthology, IEA based on DLST (Hsa)
